Organism: Homo sapiens
Source: Gene Ontology annotations
Aspect: molecular function
Evidence codes: IDA direct assay; IEA electronic annotation

Genes annotated directly (2):
- FOLH1 (folate hydrolase 1): enables, IDA PMID:17241121; IDA PMID:24863754; IEA
- FOLH1B (folate hydrolase 1B (pseudogene)): enables, IDA PMID:17241121; IEA

GO term: Ac-Asp-Glu binding
Binding to Ac-Asp-Glu.
Identifier: GO:1904492
Parent terms: is a anion binding; is a oligopeptide binding
